GO term: lipoate biosynthetic process
Species: Homo sapiens
Database: Gene Ontology annotations
Description: The chemical reactions and pathways resulting in the formation of lipoate, 1,2-dithiolane-3-pentanoate, the anion derived from lipoic acid.
Identifier: GO:0009107
Synonyms: lipoate anabolism; lipoate biosynthesis; lipoate formation; lipoate synthesis; lipoic acid anabolism; lipoic acid biosynthesis
Parent terms: is a fatty acid biosynthetic process; is a lipoate metabolic process; is a sulfur compound biosynthetic process
Aspect: biological process
Evidence codes: IBA biological aspect of ancestor; IEA electronic annotation; IMP mutant phenotype; ISS sequence or structural similarity

Genes annotated directly (2):
- LIAS (lipoic acid synthetase): involved in, IEA; ISS; IBA
- LIPT2 (lipoyl(octanoyl) transferase 2): involved in, IMP PMID:28757203
